Organism: Homo sapiens
Source: DSigDB
Evidence: PubChem bioassay activity

Targets (1):
- ESR1 (estrogen receptor 1): Potency 26.6032 uM

Compound: Rosuvastatin calcium
